Transcription factor: SOX1 (SRY-box transcription factor 1)
Species: Homo sapiens
Database: ChEA3 tissue library, heart
Content: genes co-expressed with the factor in samples of this tissue

Co-expressed genes (300):
CYP46A4P, CIMAP2, RP11-361A23.2, CT45A10, RP11-296L22.7, RPL27P12, GALP, CYCSP11, MZT1P1, OR11M1P, RP1-21O18.3, RP11-457I16.4, MTCO3P24, ADH5P3, MTND4P34, AC105443.2, SUCLA2P3, RPS3AP30, RP1-56K13.6, RP11-152C15.1, CTD-2049O17.1, OR8G5, IL9, CTB-31N19.2, RP11-98D18.7,
RP11-561N12.8, RNF6P1, RP11-373A6.1, CIMIP7, RP11-69M1.1, RP11-308D16.1, BARHL2, PCNPP4, RP11-803B1.2, RP11-489M13.3, BCRP6, RP11-56H16.1, MRPS21P9, RP11-313H3.1, TRIM51BP, MTCYBP28, RP1-125I3.4, COX6CP15, DNAJC19P6, TRBV6-6, SNRPFP2, CTD-2342N23.2, RP13-488H8.1, TXNP1, KRTAP13-4,
RPS24P14, AC006960.5, CDY3P, TSPY4, RP5-967N21.7, RP11-302K17.4, CTD-2537L20.1, MRPL57P3, RP4-576H24.2, SIGLEC30P, RP11-667M19.4, AL357140.1, RPS3AP35, RP11-346C16.6, RP11-241F15.5, RP11-303G3.9, RP11-444C12.1, RP11-811I15.1, AC007679.4, RP11-14C10.2, RP11-185O21.1, AC007274.5, RP11-655M14.14, FMR1NB, RP11-616M22.10,
FXNP2, CTC-479C5.11, RP13-539F13.2, WNT1, RPSAP27, EIF1P5, AP002414.1, RP11-746P2.5, RP11-136I13.1, RP11-139E19.2, RRM2P2, OR56A4, TMSB4XP3, CTC-260E6.12, RP11-215C7.3, TTLL8, ODF4, KRT125P, OR9K1P, OR4D5, OR2AI1P, TRBV6-5, DEFB135, MTND4LP24, OOSP2,
LUZP4P1, TRIM77, AC004911.2, RP11-243J16.8, EIF5P2, RP11-178L8.1, SAGE1, RP3-435K13.1, MTHFD2P2, RP4-659I19.1, MAGEB16, MARK3P3, RP11-366M4.12, RP11-136I13.2, RP11-77P16.3, RP11-293G6__B.8, DEFB129, BRWD1P3, DEFB134, AC011513.3, PCDH8P1, OCSTAMP, RP4-560B9.5, RP11-9M16.3, RP11-88L20.1,
GPR143YP, RP11-419N10.5, TRBJ1-6, CTD-2275D10.2, RPL36P18, RP11-925D8.1, RP11-496B10.1, GNG5P3, RP5-1173P7.1, CYCSP8, FABP5P12, CYCSP2, RP5-930J4.5, AC012306.2, OR2R1P, MTND5P33, RP3-422G23.4, IGHV3-60, TRAV26-1, RP11-475D10.5, RPL35AP30, ADAM30, RP11-241M13.2, RP11-58O3.1, MTCO3P5,
MTCO1P21, RP11-403B2.3, CRISP1, UGT1A3, RPL31P60, RP4-800M22.4, RP4-612C19.2, IGHV1OR15-9, SKA2P1, CT45A5, TCEA1P1, RP11-588L15.1, TRAJ37, PTCD2P2, EEF1A1P39, PHF5AP1, UCN3, DEFB136, RP11-1079K10.1, RP11-640N20.9, GRAMD4P4, RP11-967K21.2, SLC9A3P2, RP11-689E3.2, ELOBP3,
RPL31P47, CTD-2522B17.8, DNAJC19P7, FARSBP1, OR1M1, RHOXF1P2, GTSF1L, RP11-14J7.7, KCNK16, HIGD1AP9, IGHV3OR16-8, RP11-571E6.4, SIGLEC29P, DEFB131A, NMNAT1P1, AC003045.1, MTND5P40, OR5AC4P, OR6C7P, RP11-457P14.6, MED28P2, OR55B1P, LL22NC03-30E12.13, RP11-52M17.1, WFDC9,
OR10G5P, CTD-2144E22.11, NEUROD4, RP11-356M17.1, CTA-326K9.1, RP11-169I9.2, RP3-344J20.3, RP11-397K18.1, AC144838.2, SOD1P1, RP11-693I21.1, NCSTNP1, EXOGP1, RP4-775C13.3, AP000936.5, OR6C76, RP11-382N13.4, MTND4LP10, IFNA6, RP11-790I12.4, RP11-241I20.1, ANKRD60, KIR2DL5B, RP5-866L20.2, PPIAP20,
PRG3, TUBBP11, ZKSCAN7P1, MIX23P5, OTOL1, SPDYE22P, AC062016.2, RP11-511I11.2, TFAMP1, TRAJ25, CH17-248H7.3, OR4F28P, PGBD4P4, CTD-2117L12.3, PDLIM1P3, NPBWR2, RP11-895M11.2, CTD-2028E8.1, RP11-659G9.1, AC009947.2, DNAJB3P, RP11-374I15.1, RP11-351E7.2, C20orf173, RP11-146F11.2,
RP6-43L17.1, TRAJ12, RPS26P43, RP11-391J13.1, CTD-2045M21.1, RP11-521D12.4, AC018512.1, RPL12P45, RP11-45J1.1, CEP57L1P1, RP11-702M1.2, COX6CP12, RPA2P1, TRGJP2, PRELID3BP1, RP11-467P22.5, AC006499.6, RP11-504E21.1, RP11-529O20.2, CH507-145C22.2, RP11-375N15.1, RP11-775A1.2, OR13C4, RP11-311H10.7, RPS17P11,
RP11-753E22.3, TRAJ26, CTD-2022H16.1, RP1-305G21.1, VN2R1P, RP3-521E19.3, RP11-846F4.10, OR7E5P, MTND6P24, GLUD1P4, GCG, RP11-44F21.4, RP3-461F17.2, CTD-2267D19.7, RP11-1046B16.1, ATP5MGP6, RP1-69B13.2, BPIFB5P, RP11-20B24.3, RP11-321E8.8, HPRT1P3, MTND6P25, RPL36AP35, IGKV1D-35, RAC1P7
